Relations of Homo sapiens CLTCL1 in curated interaction databases, through Pathway Commons

CLTCL1 interacts with ACTB (IntAct/BioGRID) [PMID 26496610]; AGR2 (BioGRID) [PMID 30575818]; AHSA1 (BioGRID) [PMID 26344197]; ALYREF (BioGRID) [PMID 33961781]; ANAPC15 (BioGRID) [PMID 33961781]; ANLN (BioGRID) [PMID 31586073]; APEX1 (BioGRID) [PMID 28986522]; APOBEC3C (BioGRID) [PMID 33961781]; APOL5 (BioGRID) [PMID 33961781]; APP (BioGRID) [PMID 33961781]; ARID4A (BioGRID) [PMID 33961781]; ARID5B (BioGRID) [PMID 33961781]; ASAH1 (BioGRID) [PMID 33961781]; ATP1A1 (BioGRID) [PMID 26344197]; AURKB (BioGRID) [PMID 31586073]; B2M (BioGRID) [PMID 33961781]; BTRC (BioGRID) [PMID 25900982]; C10orf88 (BioGRID) [PMID 33961781]; CACNG8 (BioGRID) [PMID 33961781]; CAND1 (IntAct/BioGRID) [PMID 21145461]; CAPZA2 (IntAct/BioGRID) [PMID 26496610]; CCDC27 (IntAct/BioGRID) [PMID 28514442, 33961781]; CCDC69 (BioGRID) [PMID 28514442, 33961781]; CCL21 (IntAct/BioGRID) [PMID 28514442, 33961781]; CCT6B (BioGRID) [PMID 26344197].
CLTCL1 interacts with CD177 (IntAct) [PMID 21193407]; CDC123 (BioGRID) [PMID 33961781]; CDC73 (BioGRID) [PMID 18687124, 27462432]; CDY2A (BioGRID) [PMID 33961781]; CDY2B (BioGRID) [PMID 33961781]; CEP57 (BioGRID) [PMID 23443559]; CFAP52 (IntAct/BioGRID) [PMID 28514442]; CFTR (IntAct/BioGRID) [PMID 17110338, 26618866]; CHMP4B (BioGRID) [PMID 31586073]; CHMP4C (BioGRID) [PMID 31586073]; CIT (BioGRID) [PMID 31586073]; CLINT1 (IntAct/BioGRID) [PMID 28514442, 33961781]; CLTA (IntAct/BioGRID) [PMID 21297582, 26344197, 34079125, 35271311]; CLTB (IntAct/BioGRID) [PMID 26344197, 26496610, 34079125, 35271311]; CLTC (IntAct/BioGRID) [PMID 26496610]; COPS5 (IntAct/BioGRID) [PMID 21145461]; COPS6 (IntAct/BioGRID) [PMID 21145461]; COPS8 (BioGRID) [PMID 33961781]; CRISP2 (BioGRID) [PMID 33961781]; CTSL (IntAct/BioGRID) [PMID 26186194, 28514442, 33961781]; CUL1 (IntAct/BioGRID) [PMID 21145461]; CUL3 (IntAct/BioGRID) [PMID 21145461]; CUTA (IntAct/BioGRID) [PMID 28514442, 33961781]; CX3CL1 (BioGRID) [PMID 33961781]; CZIB (BioGRID) [PMID 33961781].
CLTCL1 interacts with DBN1 (IntAct/BioGRID) [PMID 26496610]; DDX21 (BioGRID) [PMID 33961781]; DDX54 (BioGRID) [PMID 33961781]; DEFB135 (BioGRID) [PMID 33961781]; DMAP1 (BioGRID) [PMID 33961781]; DNAJB6 (BioGRID) [PMID 33961781]; DNAJC6 (BioGRID) [PMID 33961781]; ECT2 (BioGRID) [PMID 31586073]; EDC3 (BioGRID) [PMID 33961781]; EEF2K (BioGRID) [PMID 33961781]; EEF2KMT (BioGRID) [PMID 33961781]; EGFR (IntAct/BioGRID/HPRD) [PMID 16799092]; ENO1 (BioGRID) [PMID 22658674]; EP300 (BioGRID) [PMID 30110629]; EPRS1 (BioGRID) [PMID 26344197]; ESR1 (IntAct/BioGRID) [PMID 21182205]; EXOSC3 (BioGRID) [PMID 33961781]; FBXL22 (BioGRID) [PMID 33961781]; FGFRL1 (IntAct/BioGRID) [PMID 28514442]; GABARAP (IntAct) [PMID 20562859]; GABARAPL1 (IntAct) [PMID 20562859]; GABARAPL2 (IntAct) [PMID 20562859]; GABRA1 (BioGRID) [PMID 33961781]; GAK (IntAct/BioGRID) [PMID 26496610]; GALC (BioGRID) [PMID 33961781].
CLTCL1 interacts with GALNT7 (IntAct/BioGRID) [PMID 28514442, 33961781]; GEMIN4 (BioGRID) [PMID 33961781]; GKN1 (BioGRID) [PMID 33961781]; GLIS2 (BioGRID) [PMID 33961781]; GNAI3 (IntAct/BioGRID) [PMID 26186194, 28514442, 33961781]; GRIA3 (IntAct/BioGRID) [PMID 28514442, 33961781]; GTSE1 (IntAct/BioGRID) [PMID 26496610]; H2AB2 (BioGRID) [PMID 33961781]; H2AB3 (BioGRID) [PMID 33961781]; H3C1 (BioGRID) [PMID 33961781]; H3C10 (BioGRID) [PMID 33961781]; H3C11 (BioGRID) [PMID 33961781]; H3C12 (BioGRID) [PMID 33961781]; H3C2 (BioGRID) [PMID 33961781]; H3C3 (BioGRID) [PMID 33961781]; H3C4 (BioGRID) [PMID 33961781]; H3C6 (BioGRID) [PMID 33961781]; H3C7 (BioGRID) [PMID 33961781]; H3C8 (BioGRID) [PMID 33961781]; HDDC3 (BioGRID) [PMID 33961781]; HEXIM1 (BioGRID) [PMID 29845934, 33961781]; HIP1 (IntAct) [PMID 11517213]; HLA-B (IntAct/BioGRID) [PMID 26186194, 28514442, 33961781]; HNF4A (BIND) [PMID 14988562]; HNRNPU (BioGRID) [PMID 33961781].
CLTCL1 interacts with HS3ST4 (BioGRID) [PMID 33961781]; HSPBP1 (IntAct/BioGRID) [PMID 28514442]; HYOU1 (BioGRID) [PMID 33961781]; IDH3A (BioGRID) [PMID 26344197]; IFT70A (IntAct/BioGRID) [PMID 28514442, 33961781]; IFT70B (IntAct/BioGRID) [PMID 28514442, 33961781]; JAZF1 (BioGRID) [PMID 33961781]; KCTD12 (BioGRID) [PMID 33961781]; KIF14 (BioGRID) [PMID 31586073]; KIF20A (BioGRID) [PMID 31586073]; KRT39 (BioGRID) [PMID 33961781]; LARP7 (BioGRID) [PMID 29845934]; LDHAL6A (BioGRID) [PMID 33961781]; LGR4 (BioGRID) [PMID 24639526]; LIMA1 (IntAct/BioGRID) [PMID 26496610]; LIN7B (BioGRID) [PMID 33961781]; LINC01587 (BioGRID) [PMID 28514442, 33961781]; MAB21L2 (IntAct/BioGRID) [PMID 30833792]; MAP1LC3A (IntAct/BioGRID) [PMID 20562859, 22963397, 24067654]; MAP1LC3B (IntAct) [PMID 20562859]; MEPCE (BioGRID) [PMID 29845934]; METTL14 (IntAct/BioGRID) [PMID 29507755]; METTL21C (BioGRID) [PMID 33961781]; MOV10 (BioGRID) [PMID 22658674]; MYC (BioGRID) [PMID 30415952].
CLTCL1 interacts with MYO19 (IntAct/BioGRID) [PMID 26496610]; NEDD8 (IntAct/BioGRID) [PMID 21145461]; NEIL1 (BioGRID) [PMID 33961781]; NME3 (BioGRID) [PMID 33961781]; NOP53 (IntAct/BioGRID) [PMID 28514442, 33961781]; NPTN (BioGRID) [PMID 33961781]; NTF3 (BioGRID) [PMID 33961781]; NXF1 (BioGRID) [PMID 22658674]; OCIAD1 (BioGRID) [PMID 33961781]; OCRL (IntAct) [PMID 25107275]; OLFM1 (HPRD) [PMID 15133132]; OR10H2 (BioGRID) [PMID 33961781]; OR13A1 (BioGRID) [PMID 33961781]; OSBPL5 (BioGRID) [PMID 33961781]; P2RY10 (BioGRID) [PMID 33961781]; PCSK1N (BioGRID) [PMID 33961781]; PICALM (IntAct/BioGRID/HPRD) [PMID 10436022, 26496610, 28514442, 33961781]; PIGZ (BioGRID) [PMID 33961781]; PLAC8L1 (BioGRID) [PMID 33961781]; PLEKHA2 (BioGRID) [PMID 19786618]; PMFBP1 (BioGRID) [PMID 33961781]; PPP1R12A (IntAct/BioGRID) [PMID 28330616]; PPP2R1A (BioGRID) [PMID 26344197]; PRC1 (BioGRID) [PMID 31586073]; PRKAG3 (IntAct/BioGRID) [PMID 28514442, 33961781].
CLTCL1 interacts with PRR3 (BioGRID) [PMID 33961781]; PTP4A1 (BioGRID) [PMID 33961781]; PTPN6 (BioGRID) [PMID 27432908]; PVRIG (IntAct/BioGRID) [PMID 26186194, 28514442, 33961781]; QKI (BioGRID) [PMID 33961781]; RAB32 (IntAct/BioGRID) [PMID 26186194, 28514442, 33961781]; RAP1GAP (BioGRID) [PMID 33961781]; RELA (BioGRID) [PMID 33961781]; REXO4 (BioGRID) [PMID 33961781]; RIOK2 (IntAct/BioGRID) [PMID 32707033]; RNF2 (BioGRID) [PMID 24457600]; RPL6 (IntAct/BioGRID) [PMID 26186194, 28514442]; RPS10 (BioGRID) [PMID 33961781]; RPS14P3 (BioGRID) [PMID 33961781]; RUVBL2 (BioGRID) [PMID 33961781]; RXYLT1 (IntAct/BioGRID) [PMID 28514442, 33961781]; SEC16A (IntAct/BioGRID) [PMID 26496610]; SFTPA2 (BioGRID) [PMID 33961781]; SLC37A3 (IntAct/BioGRID) [PMID 28514442, 33961781]; SNAI1 (BioGRID) [PMID 29331416]; SNAP91 (BioGRID) [PMID 33961781]; SNAPC4 (BioGRID) [PMID 33961781]; SNX5 (BioGRID) [PMID 15133132]; SPDL1 (BioGRID) [PMID 30258100]; SPRING1 (BioGRID) [PMID 33961781].
CLTCL1 interacts with ST6GALNAC4 (BioGRID) [PMID 33961781]; STAM (BioGRID) [PMID 29604273]; STAMBP (IntAct/BioGRID) [PMID 26186194, 28514442, 33961781]; STAMBPL1 (IntAct/BioGRID) [PMID 28514442, 33961781]; TCN2 (BioGRID) [PMID 33961781]; TCP10L (IntAct/BioGRID) [PMID 28514442, 33961781]; TFCP2 (BioGRID) [PMID 31501420]; TMEM150A (BioGRID) [PMID 33961781]; TMEM199 (IntAct/BioGRID) [PMID 28514442, 33961781]; TNFRSF1A (IntAct) [PMID 14743216]; TOM1 (BioGRID) [PMID 33961781]; TOP3B (BioGRID) [PMID 35748872]; TRIM67 (BioGRID) [PMID 36215168]; TTC9B (IntAct/BioGRID) [PMID 28514442, 33961781]; VCPIP1 (BioGRID) [PMID 33961781]; VIRMA (BioGRID) [PMID 29507755]; WDR5B (IntAct/BioGRID) [PMID 28514442, 33961781]; WNK3 (IntAct/BioGRID) [PMID 32707033]; YAP1 (BioGRID) [PMID 31501420]; ZDHHC5 (IntAct) [PMID 31402609]; ZNF169 (IntAct/BioGRID) [PMID 28514442, 33961781]; ZNRF1 (BioGRID) [PMID 33961781]; ZSCAN21 (BioGRID) [PMID 33961781].